Organism: Homo sapiens
Source: Harmonizome dataset GDSC Cell Line Gene Expression Profiles
Set type: cell line
Association: gene-cell line associations by differential expression of gene across cell lines
Measurement: gene expression by microarray

High expression (192):
FLT3, P2RY1, PBX3, TUBGCP3, RNASE6, CDK8, LAIR1, NUP214, GTF3A, ALOX5AP, RNASE3, SESN1, TPSAB1, RBM26, ANKRD10, ITGB2, ZCCHC2, TAOK3, PRL, HOXA11, GPR183, KCNE5, CAT, FEZ1, NLRP3,
DPEP3, RREB1, TSNAX, SUPT3H, MTMR4, TLR2, HIP1, MNDA, RNF6, TENT5A, CTSG, MYCBP2, BAZ1A, HAL, MBNL1, MCTP1, MYO1F, DRC8, MMRN1, DMXL2, EGLN1, CD93, SIGLEC7, RNF24, MKRN2,
CD1D, MORC3, GFI1, FUT4, ATP8B4, FOSL2, RNASE2, MGA, CEBPA, APOC2, EPB41L3, ELANE, AZU1, CCL23, ADGRL2, HOXA6, IL10RB, CFD, AFF1, GUSB, ACTR2, FAF1, LMO2, HOXA10, ZFR,
EVI2B, JMJD1C, ARHGEF3, ARID4A, NARF, HOXA9, ERLIN1, VPS26C, SPI1, HSD17B11, MS4A3, SMC4, AK2, TRPM2, TARBP1, RPS6KA1, P4HB, PECAM1, TPP2, EAF2, PTGDS, CIDEB, TYROBP, KCNN2, MAPK14,
ZDHHC6, ITGAL, SFXN1, PTEN, TSPOAP1, FES, TNFRSF1B, ADPGK, DYRK1A, FCER1G, UGGT2, TMX1, ARL8B, PDE6G, AGO4, TFDP1, MYLIP, BAZ2B, LYST, APOBR, GRB2, SLC15A2, CYBB, NKG7, IRAK3,
CST7, MAFG, RAB27A, CNR2, ITGA4, CCL5, SATB1, ARHGAP11A, DOP1A, ELF2, MST1, PITPNC1, APPL1, RNASET2, PDSS2, RASSF1, HAUS6, FUBP1, NUP160, CAPZA1, POLE3, ERCC5, ZEB2, TIAL1, BST1,
QTGAL, CEP43, PRTN3, STAR, HRC, CHSY1, PHF21A, FUT7, GZMH, ABCB7, FCGR1A, HADHA, NXF3, MS4A6A, CLEC5A, ARHGAP15, DOCK10, NEIL3, PARP8, MRPL33, NXT2, NIPSNAP3B, ADGRA2, FRAT2, RNF123,
MANBA, SLC25A40, USP12, CD33, CSF3R, SLC27A2, PHKA2, ZNF248, MARCHF7, SLITRK5, PTPN22, ZNF224, ZNF516, PHF10, ZMYM2, CLASP2, TFEC

Low expression (429):
RPUSD2 PWP1 DRC4 KLF3 PEX26 ZC3H7B TMEM51 KRT2 DNAL4 OR7E37P RAB11FIP5 ASAP3 ATP9A DIPK1A RIMS3 ANKH FZD7 PHF24 VN1R1 WLS AMOTL2 TOX TCEAL2 SCIN ATP1B1
NAV2 LRP6 DMPK PDGFB PHEX PEX5 DDX47 DNAJA4 PEX10 SEMA4F MAPK11 ZNF74 ARL1 ZBTB20 NRXN1 POLR2C MAP3K19 POGLUT2 SOX9 MAGI1 CAPRIN2 STAM NPY6RP SIRAL2 EPHA2
PPP1R13B LHX5 GRIN1 GPR37 HOXB7 TACR1 E2F4 TULP3 DHRS3 PTGDR2 NRBP1 TRAF4 OR7C2 NUTF2 JOSD1 AEN MMP27 CDS1 CARD10 DDR1 CCDC40 CALB2 AQP6 TRIO COPG2IT1
BCL2L1 KCNJ8 PRDM4 DIP2C TUBB2A PPY2P CXCL12 DMWD PTK2 XDH NR2F2 CADPS2 GOT2 CEP290 UBE3B UFM1 ZSWIM1 CD2AP GAREM1 HHAT SHPK ACR ZNF350 EGR3 NECTIN3
SLC11A1 DHODH LRRC8E FBLN1 TSHB ATMIN TCAP XIST ZNF137P RXYLT1 PACSIN3 PITX3 SLC25A14 PSKH1 KCNMB4 LOC440792 LMF2 ACD KIR3DL2 PITPNA ARHGEF5 CHST15 PTPRK PLCE1 CHRNA6
SNTB2 CD59 COL4A6 MYOD1 GNAZ OR2W1 NBEA INSM1 PNLIPRP1 PTH1R EPB41L5 PCDHB6 ST3GAL5 GAST PHLPP2 SLC12A3 IGF1R EMC6 AKTIP TUSC3 CCN1 RND3 ANXA2P1 VPS35 ZNF112
MPZL1 MORC4 SLC5A4 MAGEA10 SCNN1G OSBPL3 SLC30A3 GOT1 TBX21 FNDC4 INPP4B C5AR2 PFN2 SCN5A FHL2 DLK2 BCL2L10 OR1D2 MIPEP SOX15 TCF20 UCP3 WFS1 METTL1 PRKCH
KCNK3 SEC14L2 PLLP SVIL PLXNA1 FBXL7 MELTF TMEM132A TRIM36 MMP16 GJA10 EFNB1 MLANA ARHGAP5 BMP10 NTRK2 PALLD NDRG4 CYSLTR2 CLDN14 FOLH1B TUBB2B GARRE1 CDKL5 PCDHB13
TOMM34 SLC25A3 NEDD4L KEL CXCR6 PCDH17 TIAM1 KIF3A GRK5 ADAM23 IFNB1 EML1 ASIC2 SLC22A3 ABHD6 IL7 DBNDD1 ZNF614 ADAMTS9 CDH4 CACNB3 PPIL2 PYGB MATCAP2 CIAO2B
CDH12 SPATA2 GLRA3 CYTH3 GPHN MYOG PLEKHA4 MT3 IFNA4 BSN CACNG4 PAWR MMP11 ZMAT3 WIF1 TRPV4 B3GNT4 MLF2 ELOVL6 SCML1 C1QTNF1 HES1 ZNF91 PAX9 IRS1
MYH14 NKX2-8 GABRB1 DOCK3 CARTPT NDFIP1 GPRC5D HIP1R MID1 PIP4K2C PSPN ARL2BP LAMA5 PTK7 CRTAC1 KRT81 HBA1 GREB1 PLSCR3 CFI KRT4 RARB HEG1 KLF15 PALMD
KCNS3 SHROOM2 SAG CDH1 TULP2 FBXO21 AKAP12 GCM1 HMX1 ZNF287 CBX6 LZTS3 CNTNAP3B TTN TP63 PCDHB3 ASMT MOS SMO TXNL4B CHD5 CETN1 CACNA1F SLC6A12 ROR1
SLC38A1 HS3ST2 TAC3 RABAC1 PSMB6 CYP26B1 RB1 PCGF2 RETN KLHL27 GDF10 MYCT1 DAG1 AMN MAPRE3 MS4A1 ETV1 SERPINA3 HES2 PSMD9 ZNF329 CHRM4 BRMS1 SYNE2 SLPI
PPP2R3A EYA1 TRIM2 ZNF253 USP53 CYB5R3 RPL23AP7 DDAH1 SGCB TFIP11 ORMDL2 UNC13A GRM4 BACE2 CSRP2 ZNF467 FGF7 COX6A1 CXADR SLC22A13 CAP2 GOLM1 NUFIP1 CRISP2 PARD6A
GRIA2 ROBO4 ISLR ANGPTL4 CADM1 NEDD4 CLCN4 ARG2 UNG CHST5 TM4SF5 ADGRG1 SLC6A13 KDR SRY GNPTAB EGLN3 TMCC1 DYNC1LI2 SSH1 HBD STRAP MAPK8IP2 WNT7A UGT2B15
INSL3 GPR32 ABLIM1 HEY1 GRAMD1C TMPRSS6 SPATS2L SEC22A TAL1 CES2 RARG NFIB RASAL2 DUSP1 TNFRSF13B RPP38 RBBP9 PITPNB TBX3 WHRN FAM124B MYH10 EXT1 MAGEA11 ACOT7
AGFG2 ETNPPL EIF5A ECE1 WWC3 TRIM62 IQCK BTC APPL2 CLXN CLMN CHRNG ETNK2 LGMN DUSP13B SERPINB4 CTTN KIFAP3 ASAP2 S100A13 KLRD1 ZNF10 FGD1 SLC6A7 CX3CL1
IL18R1 NPTXR TFDP2 CYP2C18

Set: MONO-MAC-6
Human acute monocytic leukemia cell line; established from the peripheral blood of a 64-year-old man with relapsed acute monocytic leukemia (AML FAB M5) in 1985 following myeloid metaplasia. Sister cell line of MONO-MAC-1. (BRENDA Tissue and Enzyme Source Ontology, BTO_0002333)
